ZBED9 (SCAN domain containing 3)
Homo sapiens, ChEA3 tissue library, upper GI

Content: genes co-expressed with the factor in samples of this tissue

Co-expressed genes (300):
HES7, CTC1, GNL3, CSKMT, EIF4A2, UBAP2, TMC5, SNHG32, SIAE, TAF1D, RABGGTB, TMEM107, BLTP3A, DKC1, RP11-701H24.9, DDX39B, CCAR1, NOP56, RACK1, ADCY9, NOP58, RANBP1, RPL3, WBP1, ZNF75A,
RPL21, NPM1P14, DPP9, TRO, CDC5L, UBAP2L, FSD2, PHB2, NOP53, NDUFS7, COX7C, RPL17, RBMX, C19orf48P, EEF1A1P5, RPL23A, SPPL2B, UST, TEX101, VMP1, GNPTAB, FCGR2A, SETP5, FEM1B, MAGED4,
RP11-345J4.3, HINT3, KLHL11, H4C16, KLF13, ZMYM2, AAK1, CCNL1, ADCY3, FASTKD4, TRIM25, RPL6P27, ARHGEF37, CDS2, SRP68, ADRB2, GDF7, SLC2A3P1, EIF4A1, MTRNR2L4, TBC1D16, GATA2, HIGD1A, RPL4, BLTP2,
FZD4, HIPK2, UBE4B, CMTM4, RP11-162P23.2, H4C5, RP11-490H24.5, LLNLF-173C4.1, SGK1, KCNAB1, MGAT5, FBXW2, SACK1F, TFCP2L1, MAPK9, TPSD1, SYS1-DBNDD2, ZNF638, HS6ST1P1, CASTOR2, CH17-385C13.2, C2orf42, MAP3K9, EDEM1, TPSAB1,
TPSB2, ZGPAT, MGAT4B, RPS4XP22, IL13RA1, SAP30L, RP11-51L5.7, AC069368.3, TNFSF13B, EWSR1, SIGLEC1, GFOD1, EIF4EBP2, MTND2P28, ZPR1, MTHFR, PDXK, DENND11, MUS81, NAMPTP1, SMURF2, C6orf132, KLHL36, H3C8, HTT,
IGF2R, MICOS10-NBL1, RP11-347C12.3, SHC3, AC007318.5, RPL7P21, MAP2K4, POM121B, TMEM87B, ZC3H4, MRC1, NR2C2, ATP5MK, RP11-887P2.3, C22orf23, DNAJC5, RP11-540D14.8, CAMTA2, RPL7P9, RPS10P3, ACP2, MTND4P12, MTND4LP30, TNFRSF10D, DNAJB12,
FOXK1, RP4-576H24.2, ACTL10, CLIC4P1, TAS1R3, FBXO31, USP31, MRPS12, SLC22A23, C4B_2, NCR3LG1, AC010522.1, ACAP3, C12orf57, H2AC4, FOXO3B, PPP1R16B, C3, ITGAM, RPS8, PKD1P5, ING5, TATDN2P2, DNM1P47, TM2D1,
ZC3HAV1, AC009065.1, HNRNPA1P12, STAT5B, KLF15, AC009487.6, SYNE3, AOX1, LMTK2, KCNJ2, CASZ1, IL6STP1, TGFBR1, TPI1P1, IRF3, DGCR8, ANO2, C19orf44, JADE2, MTND5P12, MTRNR2L3, TMEM45B, HRNR, ACP5, EPAS1,
RP11-140L24.4, OTOP2, COX20P1, H2AC7, SBF1, HERC3, EIF4G2, TAPBP, TCAF1P1, ELK4, PDCD6IPP1, DPY19L1P2, KMT2D, HPS6, ACSL5, PRMT3, MEPCE, CTD-2207O23.3, SCUBE2, RLIMP2, H2AC11, CMA1, WBP1L, MSRB1, KLHL2P1,
UQCRFS1P1, NIF3L1, AGO2, PSD4, FOSL2, ALPK3, CTD-3105H18.16, A4GALT, RPS2, CCDC85C, CYP2D6, CTD-2207O23.12, CD163, SDR42E1, ACOX1, KCNG3, EEF1A1P11, CSF2RB, ABHD17C, ZNF710, RP11-544O24.2, MCM9, ENO1P4, GPAT3, ZHX3,
ADAM15, RUBCN, NEK8, CTD-3138B18.4, IPO7P1, TEPSIN, NUS1P1, MNT, SORT1, ARRDC2, SPATA31H1, DNASE1L1, CHRDL2, MFSD1, ZNF812P, RP11-514O12.4, S100A7A, RP11-497H16.8, RP11-584P21.4, PTPRB, NEDD8-MDP1, RP5-877J2.1, SETDB1, MTND5P11, TMEM171,
CLIC3, F8, MICALL1, F13A1, AGTR1, MSNP1, CBX3P9, HNRNPA3P7, CYB561D1, SLC7A6OS, TUBBP2, SHLD2P3, CYP4F11, IGHD, NDST1, RP3-468K18.7, LRP1, U91328.2, SLC36A1, TOB1, PTPRJ, RP11-488C13.1, RP5-837I24.1, LAMA2, PODXL
